adenine biosynthetic process
Arabidopsis thaliana, Gene Ontology annotations

The chemical reactions and pathways resulting in the formation of adenine, 6-aminopurine, one of the five main bases found in nucleic acids and a component of numerous important derivatives of its corresponding ribonucleoside, adenosine.

Identifier: GO:0046084
Synonyms: adenine anabolism; adenine biosynthesis; adenine formation; adenine synthesis
Parent terms: is a purine nucleobase biosynthetic process; is a adenine metabolic process
Child terms with annotated genes: adenine salvage (5)
Aspect: biological process
Evidence codes: IBA biological aspect of ancestor

Genes annotated directly (1):
- PUR5 (phosphoribosylformylglycinamidine cyclo-ligase, chloroplast / phosphoribosyl-aminoimidazole synthetase / AIR synthase (PUR5)): involved in, IBA

Further genes annotated to more specific terms (5):
APT1 APT4 APT5 APT2 APT3
